# MECOM (MDS1 and EVI1 complex locus)

Organism: Homo sapiens
Source: TransmiR v3, literature

Repressed microRNAs (1):
- hsa-mir-124: PMID 26620774, 27955702

Regulated microRNAs, direction not stated (1):
- hsa-mir-1-2: PMID 20842122
